PMC8073914-12885 2021 8210 MOESM2 ESM.xlsx-Sheet1-Supplementary Table 1 KD Genes And Their Regulators AR
Homo sapiens, Enrichr library Rummagene transcription factors

Study: PMC8073914
Set type: gene sets mined from supplementary tables of open-access papers
Resource: https://rummagene.com/

Genes (27):
ABCE1, ACADVL, ACP6, ANXA5, DERL1, EIF3H, ETFDH, FMO5, GALNT7, HMGB2, MAD2L1, MRPL13, MRPS28, MTSS1, NAA15, NR3C2, PFAS, PGRMC2, POLR3C, PON2, PPID, RNF139, SMARCA5, SPCS3, SPOCK1,
TRPA1, TYW2
